EEA1 human tf ARCHS4 coexpression
Homo sapiens, Enrichr library ARCHS4 TFs Coexp

Set type: genes whose expression correlates most with the named gene across public RNA-seq samples
Resource: http://amp.pharm.mssm.edu/archs4

Genes (299):
PGGT1B, DGKI, MCPH1, SPIRE1, TSC22D2, PPIP5K2, MGA, SLC38A6, PCMTD2, SPATA6L, BIRC6, SSX2IP, CARMIL1, KIF16B, PER2, TBL1XR1, BTBD7, AMER2, PCMTD1, PHACTR2, ITCH, NDUFA5, SLK, LRIF1, CAPZA1,
UBE3A, HCFC2, GOLGB1, C21orf91, DACT1, TLK1, DNAJC3, PALLD, BRWD1, SEC22B, SYAP1, ERBB4, KMT2E, GAN, BAG4, ZFX, USP53, CDNF, TAOK1, LCLAT1, TMEM41B, ENAH, THUMPD1, RSF1, NUDT19,
BFAR, CEP350, CLHC1, TMF1, USP47, INO80D, DSTN, DYNAP, ZNF37A, HERC4, USP37, MARK1, ATL3, ERO1A, CEP152, MDM4, VN1R84P, OCLM, FAM114A1, ABRAXAS2, AP000769.1, OSBPL9P4, RBM18, RAB41, AC011742.3,
GNG12, FNBP1L, CAPNS2, C5orf24, PLSCR4, CHD9, PCDHGB9P, F10, WDFY3, HNRNPH1, MMP16, SLC30A7, ZNF208, KMT2C, ZNF311, NEMF, SLC25A43, RP11-611O2.3, SRGAP2C, CSNK1A1, INSL4, HMGB1P14, CTTNBP2, PALS1, UBA6,
NHSL1, INSR, CAMSAP2, LUC7L3, SSR1, ZBTB41, SATB2, CLIP4, LINS1, ZNF451, SNTB2, ANO5, ASH1L, METTL15, SSR3, UBR3, BCL10, DDX3X, SAMD4A, ZNF610, RP11-665C16.1, IBTK, TMPOP2, FGF7, MAT2A,
AP000866.1, GLI3, EIF2S1, MBNL2, CALU, YWHAQP6, SIAH3, TJP1, FAM76A, VPS13C, PDZD9, RP11-453E17.3, SMU1, CPNE3, SHPRH, ERC1, LIN7C, ANKRD10, ZNF782, GLS, PAK5, RP11-758N13.3, PMS2CL, WASHC4, NUP50,
PPWD1, REV3L, TMEM60, KLHL11, CEP290, GAS2L3, RP11-91P24.3, FCF1P7, TRIP11, RP3-382I10.7, MAP3K2, GAPVD1, TMTC3, ZNF354C, SYNC, TRPC5, ARSB, RP11-342F17.1, EVI5, ARF6, SAMD8, ENPP4, GOLGA4, AEBP2, SEC23B,
KCTD20, NBEA, RDX, DCX, GXYLT2, BPTF, SBNO1, C10orf88, SOCS5, PANK1, TOR1AIP2, C18orf54, ATAD1, OCLN, PPP1CB, RASAL2, KDM5B, EIF4E, TRIM35, RP11-1109M24.7, LCOR, TRA2A, GK5, CCDC14, MINDY2,
C1GALT1C1, CNOT4, MKLN1, RABGAP1, TXNL1, CPNE8, STRN3, HSDL2, CLIP1, CPLANE1, PPP6R3, CTTN, ANKRD50, ANKRD40, NEK1, ZNF460, ARFGEF3, FRA10AC1, ZKSCAN1, BMPR2, THAP5, ITPRIPL2, DCUN1D1, DDR2, TET2,
DGKH, PHF10, LOC440461, ADAM10, ZNF280D, EAF1, FAP, DMXL1, KTN1, UGCG, AKAP9, ETNK1, ARID4B, UBE4A, TMEM263, PCDHB16, LARP4B, SPATA1, MIGA1, DENND4C, ZNF572, AC090094.1, MAF, ARHGAP21, DLG1,
WAPL, APPL1, OSBPL6, EFCAB13, TMEM87A, SAR1A, PPP2R1B, BCLAF1, PATE4, WDR7, RP11-82O19.2, SYNJ2BP, GOLIM4, ZNF518B, IL6ST, RORA, LDHAL6CP, ROCK2, CCDC149, SPDYA, BDP1, REEP3, PRRX1, FKBP9, MTCO1P28,
RBL1, CALR4P, DNAJC16, PGAM1P7, JAKMIP2, KANSL1L, BIRC2, DST, CNIH3, SEC22A, SCAF11, CAMK2D, CCDC91, ZBTB38, RNF217, DOCK7, ATP6V0E1P1, RPSAP41, FNIP1, NAA15, PPP1R12A, ZNF470, LAMP2, GPR180
